Disease: Dandy-Walker Syndrome
Species: Homo sapiens
Database: DisGeNET, curated associations
UMLS: C0010964
Class: Disease or Syndrome

Associated genes (4):
- FOXC1 (forkhead box C1): score 0.52; CTD, GENOMICS_ENGLAND; 2 papers
- NID1 (nidogen 1): score 0.42; ORPHANET; 1 papers
- EXOC3L2 (exocyst complex component 3 like 2): score 0.40; GENOMICS_ENGLAND; 2 papers
- DWS (dandy-walker syndrome): score 0.30; GENOMICS_ENGLAND; 0 papers
